# normal protein localization to chromatin at 3' end of RNA polymerase III-transcribed genes during mitotic metaphase

Organism: Schizosaccharomyces pombe
Source: PomBase single-locus phenotype annotations

A cell phenotype observed in the vegetative growth phase of the life cycle in which the distribution of a protein localized to chromatin at the 3' ends of genes that can be transcribed by RNA polymerase III is normal (i.e. indistinguishable from wild type) during metaphase of the mitotic cell cycle.

Genes whose perturbation gives this phenotype (1):
- sen1 (helicase Sen1): sen1delta (deletion, Chromatin immunoprecipitation experiment) PMID:33771877

Identifier: FYPO:0007732
Synonyms: normal protein localisation to chromatin at 3' end of RNA polymerase III-transcribed genes during mitotic metaphase; normal protein localization to chromatin at 3' end of RNA polymerase III-transcribed genes during metaphase during vegetative growth; normal protein localization to chromatin at 3' end of RNA polymerase III-transcribed genes during metaphase of mitotic cell cycle; normal protein localization to chromatin downstream of RNA polymerase III-transcribed genes during mitotic metaphase
Parent terms: is a normal protein localization to chromatin at 3' end of genes
